# diabetes mellitus, type 2;

Organism: Homo sapiens
Source: Harmonizome dataset GAD Gene-Disease Associations
Set type: disease
Association: gene-disease associations curated from genetic association studies
Measurement: genetic association by data aggregation from genome-wide association and other genetic association studies

Genes (36):
- PPRC1 (PPARG related coactivator 1)
- ACE (angiotensin I converting enzyme)
- DARS2 (aspartyl-tRNA synthetase 2, mitochondrial)
- MTO1 (mitochondrial tRNA translation optimization 1)
- GCK (glucokinase)
- SIRT3 (sirtuin 3)
- IARS2 (isoleucyl-tRNA synthetase 2, mitochondrial)
- GNB3 (G protein subunit beta 3)
- SIRT4 (sirtuin 4)
- PTGES2 (prostaglandin E synthase 2)
- ADAMTS9 (ADAM metallopeptidase with thrombospondin type 1 motif 9)
- THADA (THADA armadillo repeat containing)
- JAZF1 (JAZF zinc finger 1)
- SGK1 (serum/glucocorticoid regulated kinase 1)
- CDC123 (cell division cycle 123)
- TRMU (tRNA mitochondrial 2-thiouridylase)
- PPARD (peroxisome proliferator activated receptor delta)
- RARRES2 (retinoic acid receptor responder 2)
- TFAM (transcription factor A, mitochondrial)
- NOTCH2 (notch receptor 2)
- PPARG (peroxisome proliferator activated receptor gamma)
- TSPAN8 (tetraspanin 8)
- GTPBP3 (GTP binding protein 3, mitochondrial)
- INPP1 (inositol polyphosphate-1-phosphatase)
- MTNR1B (melatonin receptor 1B)
- ENPP1 (ectonucleotide pyrophosphatase/phosphodiesterase 1)
- CXCL5 (C-X-C motif chemokine ligand 5)
- MTIF3 (mitochondrial translational initiation factor 3)
- TARS2 (threonyl-tRNA synthetase 2, mitochondrial)
- ADIPOR2 (adiponectin receptor 2)
- GPAM (glycerol-3-phosphate acyltransferase, mitochondrial)
- TCF7L2 (transcription factor 7 like 2)
- MTIF2 (mitochondrial translational initiation factor 2)
- G6PC2 (glucose-6-phosphatase catalytic subunit 2)
- KCNQ1 (potassium voltage-gated channel subfamily Q member 1)
- OGG1 (8-oxoguanine DNA glycosylase)
